dna replication-independent nucleosome assembly
Homo sapiens, Harmonizome dataset GO Biological Process Annotations

The formation of nucleosomes outside the context of DNA replication. (Gene Ontology, GO_0006336)

Link: http://amigo.geneontology.org/amigo/term/GO:0006336
Set type: biological process
Association: gene-biological process associations from curated gene annotations
Measurement: association by literature curation

Genes (36):
ASF1A ASF1B ATRX CABIN1 CENPA CENPC CENPH CENPI CENPK CENPL CENPM CENPN CENPO CENPP CENPQ CENPT CENPU CENPW HAT1 HIRA HJURP IPO4 ITGB3BP KNL1 MIS18A
MIS18BP1 NASP NPM1 OIP5 RBBP4 RBBP7 RSF1 RUVBL1 SMARCA5 STRA13 UBN1
